Set: acylglycerol homeostasis
Species: Homo sapiens
Database: Harmonizome dataset GO Biological Process Annotations
Description: Any process involved in the maintenance of an internal steady state of acylglycerol within an organism or cell. (Gene Ontology, GO_0055090)
Link: http://amigo.geneontology.org/amigo/term/GO:0055090
Set type: biological process
Association: gene-biological process associations from curated gene annotations
Measurement: association by literature curation

Genes (29):
- ACSM2A (acyl-CoA synthetase medium chain family member 2A)
- ANGPTL3 (angiopoietin like 3)
- ANGPTL4 (angiopoietin like 4)
- ANGPTL8 (angiopoietin like 8)
- APOA1 (apolipoprotein A1)
- APOA5 (apolipoprotein A5)
- APOC2 (apolipoprotein C2)
- APOC3 (apolipoprotein C3)
- APOC4 (apolipoprotein C4)
- C1QTNF3 (C1q and TNF related 3)
- CETP (cholesteryl ester transfer protein)
- DGAT2 (diacylglycerol O-acyltransferase 2)
- FITM2 (fat storage inducing transmembrane protein 2)
- GCKR (glucokinase regulator)
- GIP (gastric inhibitory polypeptide)
- GPIHBP1 (glycosylphosphatidylinositol anchored high density lipoprotein binding protein 1)
- HNF4A (hepatocyte nuclear factor 4 alpha)
- LIPC (lipase C, hepatic type)
- LPL (lipoprotein lipase)
- MIA2 (MIA SH3 domain ER export factor 2)
- MLXIPL (MLX interacting protein like)
- NR1H3 (nuclear receptor subfamily 1 group H member 3)
- PLA2G12B (phospholipase A2 group XIIB)
- RORA (RAR related orphan receptor A)
- SCARB1 (scavenger receptor class B member 1)
- SESN2 (sestrin 2)
- SIRT1 (sirtuin 1)
- SLC25A27 (solute carrier family 25 member 27)
- XBP1 (X-box binding protein 1)
